Organism: Mus musculus
Source: MSigDB 2026.2.Mm, GO cellular component

Members (116):
Alyref, Alyref2, Alyreffm1, Alyreffm3, Aqr, Armc7, Bcas2, Bud13, Bud31, Cactin, Casc3, Cdc40, Cdc5l, Cdc5lrt8, Cdc5lrt9, Cript, Crnkl1, Cwc15, Cwc22, Cwc22rt3, Cwc27, Ddx23, Ddx41, Ddx5, Dhx16,
Dhx35, Dhx38, Dhx8, Eftud2, Eif4a3, Eif4a3l1, Eif4a3l2, Ess2, Fam32a, Frg1, Gm7324, Gpatch1, Gpkow, Hnrnpa1, Hnrnpa2b1, Hnrnpa3, Hnrnpc, Hnrnpf, Hnrnph1, Hnrnpk, Hnrnpm, Hnrnpr, Hnrnpu, Isy1, Lsm2,
Lsm3, Lsm7, Magoh, Mtrex, Nkap, Pabpc1, Pabpc6, Phf5a, Plrg1, Pnn, Ppie, Ppil1, Ppil2, Ppil3, Ppwd1, Prkrip1, Prpf19, Prpf4b, Prpf6, Prpf8, Raly, Rbm22, Rbm44, Rbm48, Rbm8a,
Rbmx, Rbmx2, Rbmxl1, Rnf113a1, Rnf113a2, Sart1, Scnm1, Sf3a1, Sf3a2, Sf3a3, Sf3b1, Sf3b2, Sf3b3, Sf3b4, Sf3b5, Sf3b6, Slu7, Snip1, Snrnp200, Snrnp40, Snrpa1, Snrpb, Snrpb2, Snrpd1, Snrpd2,
Snrpd3, Snrpe, Snrpf, Snrpg, Snrpn, Snw1, Srrm1, Srrm2, Srsf1, Syf2, Syncrip, Tfip11, U2af1, Wdr83, Xab2, Zcchc8

Gene list: GOCC_CATALYTIC_STEP_2_SPLICEOSOME
catalytic step 2 spliceosome
Exact source: GO:0071013
